Organism: Homo sapiens
Source: Harmonizome dataset GO Biological Process Annotations 2023
Set type: biological process
Association: gene-biological process associations from curated gene annotations
Measurement: association by literature curation

Genes (7):
SLC44A5 SEC14L1 SLC22A2 SLC44A1 SLC44A4 SLC44A2 SLC5A7

Set: choline transport
The directed movement of choline into, out of or within a cell, or between cells, by means of some agent such as a transporter or pore. Choline (2-hydroxyethyltrimethylammonium) is an amino alcohol that occurs widely in living organisms as a constituent of certain types of phospholipids and in the neurotransmitter acetylcholine. (Gene Ontology, GO_0015871)
Link: http://amigo.geneontology.org/amigo/term/GO_0015871
